# small intestine adenocarcinoma

Organism: Xenopus tropicalis
Source: Alliance of Genome Resources disease annotations
Evidence codes: IEA electronic annotation

A small intestine carcinoma that derives from epithelial cells of glandular origin.

Associated genes (2):
- gstm1 (glutathione S-transferase mu 1): implicated via orthology, IEA based on GSTM1 (Hsa)
- map2k1 (mitogen-activated protein kinase kinase 1): implicated via orthology, IEA based on MAP2K1 (Hsa)

Identifier: DOID:4906
Synonyms: small intestinal adenocarcinoma
Parent terms: is a adenocarcinoma; is a small intestine carcinoma
